Cell type: Pancreatic progenitor cell, Pancreas
Species: Homo sapiens
Database: CellMarker 2.0
Papers: Isolation of mouse pancreatic ductal progenitor cells expressing CD133 and c-Met by flow cytometric cell sorting. Gastroenterology 2007 (PMID 17258722) | Single-Cell RNA-Seq Reveals that CD9 Is a Negative Marker of Glucose-Responsive Pancreatic β-like Cells Derived from Human Pluripotent Stem Cells. Stem cell reports 2020 (PMID 33096048) | GP2-enriched pancreatic progenitors give rise to functional beta cells in vivo and eliminate the risk of teratoma formation. Stem cell reports 2022 (PMID 35364010)
Tissue: Pancreas
Condition: normal

Marker genes (5):
- CD24 (CD24 molecule): experiment (PMID 35364010)
- F3 (coagulation factor III, tissue factor): reported as CD142; experiment (PMID 35364010)
- GP2 (glycoprotein 2): experiment (PMID 35364010)
- NKX6-1 (NK6 homeobox 1): reported as NKX6.1; experiment (PMID 33096048)
- PROM1 (prominin 1): reported as AC133; experiment (PMID 17258722)
